microRNA: hsa-miR-152
Species: Homo sapiens
Database: miRecords validated targets

Validated targets (1):
- DNMT1 (DNA methyltransferase 1): PMID 20146264
